# ZAP70 (zeta chain of T cell receptor associated protein kinase 70)

Organism: Homo sapiens
Source: KEA3, PTMsigDB library
Content: substrates from PTMsigDB

Substrates (9):
- DBNL (drebrin like)
- DUSP3 (dual specificity phosphatase 3)
- GAB2 (GRB2 associated binding protein 2)
- LAT (linker for activation of T cells)
- LCP2 (lymphocyte cytosolic protein 2)
- MAPK14 (mitogen-activated protein kinase 14)
- SHC1 (SHC adaptor protein 1)
- THEMIS (thymocyte selection associated)
- ZAP70 (zeta chain of T cell receptor associated protein kinase 70)
